Organism: Drosophila melanogaster
Source: singleCellBase
Tissue: Ovary

Markers, PMID 32339165 (1):
- Past1 (Putative Achaete Scute Target 1)

Cell type: The stretched cells, Ovary
Papers: A single-cell atlas of adult Drosophila ovary identifies transcriptional programs and somatic cell lineage regulating oogenesis
